# Ttc3

Organism: Mus musculus
Source: miEAA, NPInter mature

microRNAs (4):
mmu-miR-329-3p, mmu-miR-6240, mmu-miR-590-5p, mmu-miR-362-5p
